Gene list: Synovial sarcoma_Synovial Membrane_GSE6461
Species: Homo sapiens
Database: Harmonizome dataset GEO Signatures of Differentially Expressed Genes for Diseases
Study: GSE6461
Link: http://www.ncbi.nlm.nih.gov/geo/query/acc.cgi?acc=GSE6461
Set type: disease perturbation
Association: gene-disease associations by differential expression of gene following disease perturbation
Measurement: gene expression by microarray

Increased expression (300):
ABHD8, PCGF6, CSTF3, ZBTB6, PURG, PUS7L, SPX, EFS, ST6GAL1, ARSA, SSRP1, FBXL7, RTL6, WDR6, SIN3A, MYO9A, KCTD18, GALNT14, PPP1R13B, POLR1C, NFIB, GLG1, PCDHB3, ZFP41, ARMCX2,
DDX54, TMEM231, RSPRY1, UNK, RCN2, SCUBE2, SH3YL1, LRRC14, MIS18A, ZNF608, TRIP6, MXD4, CIP2A, MSH6, SIN3B, PPIP5K2, TRNAU1AP, EMC10, MAN2C1, MOGS, FBF1, TTC3, CCT7, PRKDC, CXorf38,
PHF13, RBM14, SNX18, BLMH, TRO, CTBP2, SLC75A1, RAD18, AMMECR1L, CRAMP1, TCF12, ABHD14A, FHIP1B, PQBP1, PIK3R3, CARM1, EVL, FKBP10, RGS19, CPT1A, NMRAL1, CHKA, ABTB3, SUSD4, CADM1,
MFSD12, BBS4, COL18A1, KIF26B, LLGL1, MPZL1, ERP29, POLD3, MAPKBP1, PBX1, ZFP90, NCBP3, TANC2, TCEAL9, EPHB3, GSS, DCLRE1A, MFAP2, MTMR4, BRD8, DSN1, FAM13B, ING1, TSSC4, CNPY2,
NXT1, IRX2, PPP4R1, UTP15, TGFB1, ZNF266, RASL11B, PPT1, MEX3B, KIF3A, CYTH2, VSTM2L, BRK1, LGR6, FBXO33, EGR1, ABCF3, NAP1L3, EVC2, LRRTM2, NRF1, SMARCD2, RFC5, LRRC45, ADGRL1,
BEX3, WNT5A, C1orf35, EXOSC1, CBX6, TNC, CC2D2A, SRCIN1, SPPL3, TP53BP1, GET1, PYCR2, C6orf62, GNB4, FAF2, ZMYM4, STIMATE-MUSTN1, CPAP, DMXL2, AP1M1, NEDD9, KPNB1, HACE1, RBMX, SSBP3,
CHTF8, JPT1, LHX8, AAGAB, PRDX4, FRMD4A, SLC35E2B, TMEM176B, PPIB, F2R, ZBTB24, RHOC, NVL, DNMT1, EFEMP2, NTN1, ITM2C, DLX1, CLK2, NUDC, HARS1, PPP1R26, ATG4B, NAB2, TRIP13,
TFAP2C, FBXL14, TRMT2A, ZDHHC12, ZNHIT6, ZNF613, PPP2R5D, DTX3, LIMD2, INTS3, EML5, SVBP, PCDHB8, VPS45, ANKRD26, KDM1A, ZSCAN18, ELP2, PYGO2, DBNL, TUBA1C, MCRIP1, LHX1, COL16A1, MED19,
RUNX1T1, TMEM176A, HMGN1, NR2F1, IFT57, EHMT1, NPDC1, ATXN7L3, PRIM1, CLMP, DNAJB1, CIBAR1, TTLL5, MBTPS1, SLC39A6, HNRNPA0, BMP7, HDAC1, PLCB3, ESPL1, ITGA6, ZNF318, LDAH, PIP4K2A, PSIP1,
FST, IGSF3, IKBIP, BBC3, EPHB2, AGPAT4, PAX7, PARP2, NSD2, NCAM1, C15orf40, ONECUT2, C8orf76, PUM3, FBXO42, LYST, BAD, LRRC40, CCHCR1, RAI1, CPT1C, OSTC, LINGO1, JMJD1C, HMG20B,
CACNG4, YLPM1, CREB1, SH3PXD2B, CCDC32, SHISA5, DDX10, PHF6, ZCCHC12, ZFP36L1, SSBP2, TTC23, SEMA3F, IFT88, GSG1L, TMEM237, BTBD2, COL23A1, TOR2A, CDCA4, ARX, RPN1, COL4A1, PPP1R8, CCDC34,
PBK, PRRC2B, AHCTF1, WHRN, SEPTIN5, SRR, RBM10, WDR74, TLE3, CYP51A1, LRRN3, SRM, CFDP1, TSC22D1, CRELD2, SOCS3, TENM3, DPM2, SF3B3, CRYBG1, SMG1, SPC24, RPL7L1, NTNG2, CBX4

Decreased expression (300):
STK11, PFKFB1, HECW2, MSRA, MTFP1, CD19, ATP5F1D, EXOC6, GRK2, TARS3, SNRNP35, CEBPG, NDUFA12, GRSF1, PTP4A3, CFL2, LPIN1, COX7A2, CRHR2, CYC1, MEF2C, STARD7, PMPCA, PEX11A, CARD19,
ZBTB20, KLHL24, SPSB3, MFN1, LMTK2, BCL2L13, GFM1, MDH1, CHCHD4, SLC25A44, GOLGA4, SLC60A2, MRPL43, CPT2, AMACR, SLC25A38, VEZT, EMC6, KCMF1, SLC60A1, FITM2, COQ5, ATXN7L1, MRPL45, ATP5PO,
SORBS2, CS, SMTN, S1PR1, COQ6, ATP5MF, IBTK, SLC2A4, NDUFS7, ATP6V1E2, TMEM38B, MRPL4, UCP3, MED9, PEX6, PPA2, NDUFA3, CLIP1, IGF2R, NRDC, SDHB, OPA1, DRAP1, TIMM13, NAA15,
R3HDM2, TNS1, SLC25A26, SIX3, SUCLA2, EIF4G2, MRPL28, SLC25A3, CLPP, SDHD, UBE2L3, ACADS, VDAC3, CYCS, MRPL20, CRIP3, NDUFV1, NDUFAF5, USP24, ABHD10, CD300LD, TECPR2, NDUFB10, NDUFV2, UQCR10,
BNIP2, PDHB, PI16, ATP5MC3, MARCHF6, AMOT, BCKDHA, KCNA7, PHB1, ACO2, PHOSPHO2, KIAA1191, MRPL36, IGFBP5, ETF1, SNAP29, OXT, ZFAND5, PRKACA, DUSP23, ETFB, QKI, CLCN3, HK2, PEX16,
ARIH1, SMG9, GKAP1, UQCRC1, SUDS3, NDUFB8, CISD1, MLXIPL, DIAPH1, KBTBD12, PSME4, MARCHF5, PEX19, SLC25A4, C6orf136, SUCLG1, PLAAT1, TRAK1, PALS2, AFG1L, PGP, DTNA, MMACHC, CDC34, FH,
NDUFB11, MRPS23, PPP2R2D, ADCY6, TCF15, FXN, AKT1S1, STIP1, ATP5MK, CHCHD1, PPP2R5B, PLEKHB2, CNIH4, MPC2, NDUFS6, COX4I1, PLAU, ATP5MC1, CISH, ACKR5, PPM1L, TARS2, UACA, PABPC4, NDUFC2,
LRTM1, COX6B1, JPH2, EIF5, SLC35A4, NDUFS8, PPARGC1A, CHCHD7, DBH, CAB39, FEM1A, FKBP3, ASB13, SORD, MAIP1, PIM3, ATP5F1B, GLRX5, GRAMD1B, NUDT4, TMEM11, NDUFS4, CACNA2D1, ITGAM, MFSD8,
DLAT, MRPL34, EPB41L2, VEZF1, NHERF2, NDUFA6, MRPS24, GRPEL1, NFIX, MLF1, MRPS22, DEPP1, EIF4E, DNAJC15, TEX2, MTG1, DHX34, UBE2V1, CLEC3B, RTN4, SOX6, ATG2A, ATP5F1A, ANKRD33B, PTPN3,
PRELID3B, MRPS27, MRPS31, PPP3CB, YARS2, IDH3G, ESR1, COQ7, KIF1B, SMAD3, PCGF5, SLFN5, FNIP1, NDUFB6, NOL7, PSMB1, GNPAT, BORCS5, SLC12A6, CRYBG3, TPPP3, DHRS7, EPS15, SLC25A39, H3C4,
INPP5D, GANC, NDST1, UBE2J2, HSPB6, CLPB, NDUFAB1, COQ2, PCNX1, ESRRG, ZNF142, METTL22, ALKBH7, OPA3, TIMM9, CIAO2B, FASTKD4, DAGLA, NUDT13, UQCRHL, SS18L2, HAGH, FAM53A, FMOD, DESI2,
NDUFC1, RRP15, MRPS18A, ACOX1, AK4, ZDHHC17, MEF2A, PRKAA2, NDUFB9, CCDC117, SOX18, RNF11, BAG1, TMEM144, COL5A3, ABLIM3, LRPPRC, ALKBH5, GID8, PGK1, MAPKAPK3, RNLS, C6orf89, NAPB, JOSD2
